Organism: Homo sapiens
Source: Harmonizome dataset DepMap CRISPR Gene Dependency
Set type: cell line
Association: gene-cell line associations by sensitivity of cell line to gene knockdown
Measurement: relative cell proliferation

Genes (692):
MEP1A, FOCAD, NPHP1, PROM2, OCM, STAU2, FAM170B, ANKAR, PFKP, MAP2K3, RNF14, NEFH, VAT1L, RHOBTB2, RASGEF1B, PCCB, KCTD4, BLTP1, CD6, WDFY4, MINAR2, SKIC3, MLYCD, MXD4, HK1,
ACSM1, RBM20, PRR23A, AVEN, ITIH2, GAS2L3, DPF1, PARP14, SEL1L, SLC1A1, CNTN3, OGFRL1, LGR6, DIS3L, PCDHB13, ACE2, ZNFX1, CAMK2A, EPB41L1, PHETA1, FITM2, ZNF473, SHISA6, OGDHL, NPY,
EPHB6, RPS6KB1, KPLCE, MMAA, AOC1, ARHGAP19, BMP2K, LMBR1, DSC1, DYRK2, TAS2R16, PTCHD1, GRID2IP, FLT4, LBP, BRICD5, TMPRSS3, CLIP4, HCN4, CEP162, ZNF532, AQP8, H2BC17, TM9SF3, SACK1B,
SAMD9, NOTCH1, AJAP1, AMZ2, RERGL, NCF4, IZUMO1, TLR8, TFAP2D, MAP3K10, GALR3, DNAJC5B, STOML3, MIXL1, ADAMTS3, ARX, ZNF646, PLXNC1, ASB11, GUCY2D, KLHL31, SCN4A, CACFD1, APBA1, ANOS1,
GPER1, CX3CL1, SKIC2, LHX5, MAGEB2, AGMO, WSCD1, CHRM5, ACAD10, ESR2, KCNT1, CLEC5A, CCDC124, TBC1D20, ADARB1, RAB41, MTCP1, CCDC54, CERS1, KCNS2, KHDC3L, MARF1, RNF25, ADH6, RIPOR1,
PLAG1, CCN2, UNC5A, PLPPR2, PRKCH, ARFIP1, KIF3A, ASTN1, PCSK2, MATN3, GAREM1, BEND5, CPB1, G6PC2, CACNG6, SYNGR3, SLC3A1, NRG4, KCTD6, ADIPOR2, HTR3B, RAB25, TDRD12, GPR17, MFSD2B,
SPINK1, TSGA10, ADAM28, DYNC1LI2, ZP2, TIPE1, LRRC58, ARSG, ATG2B, LCA5, ARSI, APOBEC3D, PLP1, SCLT1, CCDC13, DTX4, PPDPFL, CLCN4, TRAF6, MCF2L, RNF17, ZNF730, KRT82, PTGDR, ADGRG2,
PCDHGA1, GNAL, ABCA6, GAL3ST3, SLC16A6, PROM1, RBFOX1, GALNT13, MSI1, ABI3BP, FRK, TXNIP, KRT2, BEX1, ARAF, MTMR1, CDH7, LONP2, H3-4, PGP, BRMS1L, NEGR1, CREBBP, CRACD, SURF4,
ICAM5, CRACDL, MAP3K12, ATG14, IKBKG, PAPPA, PDE8B, MYOT, ARHGDIB, RRAS2, OTUD7B, SP110, LRRC4C, ZBTB10, PTGDR2, HSP90AB1, BMP7, ACRV1, UCP1, CYP1B1, SOD3, ANKRD45, TRIM42, CCR8, NRBF2,
INO80C, C8A, CCDC89, LRRTM1, PIK3CG, DPYSL4, TAS2R30, EFEMP1, PTPN21, PTGFRN, YPEL2, MOGAT3, LCE3C, CD38, AK9, PCDHGB7, TPST2, PNMA8B, STXBP5L, JPH3, PLSCR5, ENPP5, NBN, PPP1R17, TXNDC2,
SMIM3, CACNA1S, ZNF786, ARHGAP31, PLAAT5, DPYSL5, RNASE3, RALGAPB, SHC1, SIX6, PCYT1B, EEF2K, BOC, VSIG4, PPP3R2, KLHL29, FBXL15, ZNF773, TRIM25, CKAP2, CSN1S1, IL18RAP, TXNDC8, HLA-B, SRCIN1,
ADD2, TENT4A, LRRC30, CDH13, TSHB, PRF1, SIDT1, GPC4, HS6ST2, RAB3GAP1, TEX2, BSG, TRIM72, TSHZ1, TRMT10A, KCNAB1, ANO3, SH3BGRL, PRMT8, ARSD, CDR2L, MRGPRX3, HIC1, P3H2, GH1,
CYBC1, ITPR2, HMCN1, PABPC1L, ARID5A, PCSK5, HSP90AA1, BCAP31, DHCR24, ANO8, DNAJB4, TRAPPC13, NDFIP1, MRC2, PDPN, CXCL10, C22orf42, MAN2A2, GOLT1B, NR1I3, CLK3, PTH, PCDHGA5, UGT1A9, DUSP22,
DIO3, CHST13, ABCB8, TACR3, NGFR, CACNA1I, HPR, ZNF19, PCDHB1, PRRT3, IQCF6, ITGB2, NKX6-1, TMEM175, SDR16C5, VANGL2, H2AC1, RBM23, IZUMO3, THRB, ALOX5, ARNT2, AKAP4, RSPH6A, AVPR1A,
CDK3, CHAT, ADGRV1, TMEM187, ENPP4, TAF11, B3GNT1, SBK1, ATP2C2, GLP2R, PDCL2, C5, H3-3B, RHCE, ADAMTS17, C14orf180, SNAP91, PZP, KY, SDF4, SSTR1, SUSD1, MIF4GD, ADGRF5, WDR11,
FLRT1, ATP9A, SEC14L4, GLT6D1, HELB, DACH2, HCRTR2, COMP, ATP8B2, HID1, GLIPR1, NT5C1B, ERI2, JCHAIN, TTC17, ANKRD30A, RSPO3, ADAM2, LAMA1, MMP14, H4C4, LIMS2, KDM7A, CYB561D1, GRM6,
RS1, TREML4, TRPV6, ZNF439, ZFHX3, PEX11B, NRAP, DACH1, CDKN2A, ERAP2, MTMR14, ARHGAP15, YY2, LAMA2, ADAD2, TEAD1, FGD2, CSTF2T, TMEM250, SGSH, HK2, DIAPH3, VAMP1, SLC35A5, PGGHG,
GPR150, BIN1, SLA2, KEL, PKLR, SPECC1L, P4HA2, FAM107B, IL2, LIMD2, ASIC5, MMUT, OPTN, HLA-DQB1, LATS1, GIMAP6, TRIM63, COL4A6, ZNF775, FZD8, TEX22, KLHL1, DHRS4L2, SULT1B1, ADCY6,
ATP6V0D2, LRRC55, OLFM2, ATRNL1, MFAP5, CADM4, TAF3, PFN3, NUPR2, FAM181B, ALOX12, B3GAT2, HLA-A, MYD88, CDHR1, TENT5A, MIX23, ANKRD53, TCHHL1, EGFR, GPR78, IL31RA, DZIP1L, KCNA7, SNX21,
ADGRB3, HSPA13, GHDC, MOSPD1, KCNJ14, TMEM263, H3C6, CLTRN, RPGRIP1, TDRD9, PCBD2, KDR, USP49, REC114, USP20, NEB, GJB7, H3C11, PTGER2, PRDM12, PRR23C, CYP2W1, DCAF8, GFRAL, SCAI,
SLC9A4, ZFHX2, FSTL1, GPD2, ESPN, SNCB, ECH1, SCRN1, USP18, AKAP11, DEFB116, ZNF514, NFATC2IP, SLC13A3, ZNF530, GIPR, BASP1, GABBR2, ATL1, LMNA, PLA2R1, RAB18, TEK, SORT1, KLRB1,
SMO, UGT2B28, KALRN, EPHA8, PGLYRP3, GSTM3, APOB, TAS2R20, RUFY2, AHDC1, AMMECR1L, GAL3ST1, AHCYL2, CAMK1, NOTUM, PHF24, ASS1, PCDHA13, KCNQ1, CHRNA2, GATAD2B, ACO1, CNR1, NUMBL, CNTNAP4,
CARD9, RNF223, CFAP161, HEATR3, PRMT6, INTU, BEGAIN, ZNF257, KIF2B, CFAP69, KIAA0825, GPR183, SPTBN4, HS3ST1, MAP3K7, OPN1SW, LDLRAD2, AHNAK2, PRR32, FAM25A, GRIN1, MTA2, PCDH17, PREX1, GRIK2,
FBXO15, AMPD2, MYOM2, EPHX2, MNX1, PIM1, SYN1, MS4A7, SBSPON, AMIGO1, TLCD3A, MAPKBP1, ARHGEF18, PXYLP1, LGALS14, YAP1, PAX1, CNTN1, SYNE1, C1orf146, POU3F3, DIP2A, HOPX, PPEF1, KLHDC1,
SLC23A2, GPR15, ACCS, SLC25A41, SNAP25, RDM1, RBP4, HSD3B1, FLRT2, EFHD2, H3C2, NOS1, SRRM5, DISP2, ROBO2, PAG1, S100A8, DUSP23, YBX3, OPRK1, FAM216B, MEPE, DNMT3L, EBLN1, CLCA4,
XPNPEP2, POTEC, DMGDH, PSKH1, MSC, TAF13, RAG2, GPRASP1, SNX13, IL17D, IBTK, TRIM67, ZSCAN18, DIP2B, PRSS1, MICB, SCML4, LYRM1, ITGBL1, INPP5J, NPR1, MIP, KPNA2, TP53I11, MTMR7,
FRMPD2, PRRX2, ENAM, SLC6A11, ST3GAL5, CA1, B3GNT6, PTMS, AMY2A, HRK, SLC26A4, ARHGAP28, MT4, SLC35B4, MYBPH, MIOX, RNF212B, RASGRP2, NAA40, ADH4, BAZ2B, KCNK16, TRPV3, CATSPERB, KCNJ9,
CBLL2, USP54, BDNF, ISG15, RAP1A, LIAT1, FBXL13, CDHR4, SLC22A25, THEMIS, EVA1A, SYNPR, CCKAR, TIMP1, CNNM2, CSDE1, KCNT2

Set: LOUNH91
Lung Squamous Cell Carcinoma cell line (Cancer Dependency Map)
Link: https://depmap.org/portal/cell_line/ACH-000176
